Phenotype: right atrial isomerism
Species: Mus musculus
Database: Mouse Genome Informatics, Mammalian Phenotype annotations of single-gene genotypes
Description: anomaly in the asymmetry of the cardiac atria such that atria on both the left and right side have the morphology normally seen on the right side of the body
Identifier: MP:0006061
Parent terms: is a right-sided isomerism; is a abnormal heart position or orientation; is a abnormal heart atrium arrangement

Genes whose perturbation gives this phenotype (18):
- Acvr2b (activin receptor IIB): Acvr2b<tm1Enl>/Acvr2b<tm1Enl> PMID:9242489
- Anks6 (ankyrin repeat and sterile alpha motif domain containing 6): Anks6<b2b1801.1Clo>/Anks6<b2b1801.1Clo>
- b2b1249Clo: b2b1249Clo/b2b1249Clo
- b2b1801Clo: b2b1801Clo/b2b1801Clo
- b2b2025Clo: b2b2025Clo/b2b2025Clo
- b2b2101Clo: b2b2101Clo/b2b2101Clo
- Ccdc39 (coiled-coil domain containing 39): Ccdc39<b2b2025.1Clo>/Ccdc39<b2b2025.1Clo>
- Cited2 (Cbp/p300-interacting transactivator, with Glu/Asp-rich carboxy-terminal domain, 2): Cited2<tm1Jpmb>/Cited2<tm1Jpmb> PMID:15750185; Cited2<tm1Bha>/Cited2<tm1Bha> PMID:15475956; Cited2<tm1Bha>/Cited2<tm1Bha> PMID:23082118
- Dnaaf4 (dynein axonemal assembly factor 4): Dnaaf4<b2b811.1Clo>/Dnaaf4<b2b811.1Clo> PMID:23872636; b2b811Clo/b2b811Clo
- Dnah11 (dynein, axonemal, heavy chain 11): Dnah11<iv>/Dnah11<iv> PMID:1638728
- Dnah5 (dynein, axonemal, heavy chain 5): Dnah5<hlb612>/Dnah5<hlb612> PMID:18037990; Dnah5<b2b2395Clo>/Dnah5<b2b2395Clo>
- Megf8 (multiple EGF-like-domains 8): Megf8<hlb611>/Megf8<hlb611> PMID:18043505
- Nkx2-5 (NK2 homeobox 5): Nkx2-5<tm1.1Hkas>/Nkx2-5<+> PMID:25028484
- Nodal (nodal growth differentiation factor): Nodal<tm1Hmd>/Nodal<tm1Hmd> PMID:12654299
- Pitx2 (paired-like homeodomain transcription factor 2): Pitx2<tm1Jfm>/Pitx2<tm1Jfm> PMID:11493526; Pitx2<tm1Hmd>/Pitx2<tm1Hmd> PMID:16835440
- Tbc1d32 (TBC1 domain family, member 32): Tbc1d32<b2b2284Clo>/Tbc1d32<b2b2284Clo>; Tbc1d32<b2b2596Clo>/Tbc1d32<b2b2596Clo>
- tga: tga/tga PMID:15548583
- Zic2 (zinc finger protein of the cerebellum 2): Zic2<iso>/Zic2<iso> PMID:29992973
